Organism: Homo sapiens
Source: ChEA3 tissue library, hematopoietic
Content: genes co-expressed with the factor in samples of this tissue

Co-expressed genes (300):
KLK3, DNAH5, KLK2, CPNE4, AMELX, RP11-512G4.1, RP1-27C22.1, AR, RP11-386M24.5, FOLH1, PCDHB12, STEAP1, RP5-1173P7.1, PRSS37, CLDN8, PCDHA7, PCDHA13, SPINK7, RP11-1J11.1, PCDHA3, USP9YP6, UBE2FP2, RP11-22B10.3, NCSTNP1, RP11-64K7.1,
PCDHGB1, CWH43, KLK4, FOXA1, STEAP2, OR51E1, TSPAN1, OR52R1, OR51A8P, RPS15AP34, OR51F1, ST6GALNAC5, DMXL1, CAMK2N1, SLC4A4, USP9YP25, DNAH8, MTCO1P28, ARFGEF3, RPL7P16, OR51G1, KCNG3, AMACR, RP11-185N2.1, STX19,
PCDHA6, MARK2P15, AIDA, OR9N1P, NPNT, RP11-1325J9.1, LDHAL6EP, KLK12, RFPL4AP6, GABRB2, EHF, FSIP1, RP4-730D4.1, RP11-726G23.12, SLC45A2, TAS2R6P, CDY19P, PCDHA1, TRPM8, AIG1P1, RAP1BP1, LIFR, NDUFB10P2, POTEJ, PMEPA1,
PABPC1L2B, CDC50B, AC002366.3, MTAPP2, RP11-810K23.7, SLC25A6P5, RP11-689E3.2, OR51F2, FGF16, MTND1P23, ZNF519P2, OR51L1, EDARADD, TTC6, USP27X, SLC2A12, RAB6C, GJA6P, RP11-589M4.2, MICOS10P4, UBE2V1P10, TGFB2, GOLGA4, RPL34P1, AC008522.1,
OR11J5P, GS1-304P7.2, OR51C1, DPP4, PATE3, PCDHB5, PPFIA2, UACA, RP11-810K23.9, RP1-309K20.6, PCDHB18P, PRSS48, MYO6, NXPE2P1, SMCO2, OR11H3P, RP11-209D20.2, AC018892.3, SIX6, SLC9A2, AGKP1, RP11-294C11.11, MTCO3P2, KIF21A, MTCO1P55,
RP11-311B14.1, HMGN2P46, UGT1A3, OR6C71P, RASSF10, SSTR1, RP11-91K8.2, VN1R83P, CTB-95D12.1, SLC22A4, FAR2P2, RP11-338O1.3, RP11-400K9.2, ARHGEF35, GFPT1, FAM241A, PDLIM5, MTND5P5, PRY2, GS1-304P7.1, RP11-1023L17.2, ZNF519P3, PIGFP3, VN1R31P, PRY,
MAOA, RP11-573M3.4, NF1P1, RP11-744O11.2, ELOVL2, RNF148, CNTN3, ACTG1P14, GOLM1, THRB, RPL17P26, RP5-905H7.6, CDS1, TUT7, CCDC110, PLET1, NF1P7, CCDC149, VDAC2P1, SAP18P3, PCDHB3, CAMSAP2, NPM1P13, RP11-32B5.1, RP11-382D8.3,
RP11-467J12.2, COL10A1, KRTAP26-1, RP5-1166A24.1, TBC1D8B, PHKA1, SLC25A15P4, KHDC3L, ESRP1, YTHDF3, GCC2, OR51A5P, MAL2, CYP4F30P, UGDH, KLHL1, PCDHGB3, ACSL3, RP5-916O11.3, SPZ1, COBLL1, IL20RA, RP11-111F5.5, FKBP1AP2, PTPN13,
PRELID3BP8, DYNLL1P4, PRR13P1, OFD1P9Y, STXBP5L, SLC38A11, MTND4LP1, DNAJC19P7, SLC30A4, ZNF841, RP11-325L12.5, RP11-1023L17.1, MIA3, RP11-58A11.2, RPL34P22, ASPN, KIAA1217, RP11-73B2.6, CYCSP17, CCDC144BP, PRPF38B, YIPF6, FAM204CP, PCDHB7, CTD-2027G2.1,
KIRREL1, RPL31P59, LYPLA2P3, ALG1L7P, ASTN2, OR9A3P, FAT1, DSP, RP11-556G22.1, ANKRD19P, SYT7, MTRNR2L12, POTEG, LDC1P, LRIG3, KCTD3, ANTXR1, RP11-142C4.4, MTCO3P39, KITLG, WI2-88277B6.1, RP11-454K7.2, RP11-747E23.1, EEA1, PRIM2,
BICD1, ESF1, TGM4, RP11-124G5.1, RP11-688D15.1, RP11-385M4.2, RP11-99A14.1, MRPL53P1, BLOC1S6, SPRTN, TMEFF2, AK3, CTC-830E23.1, RP11-382A18.3, OR9A1P, RP5-937E21.8, SMCO3, WBP1LP7, CYCSP51, CDK19, MID2, GTPBP3, EEF1B2P8, CTD-2224J9.4, ACP3,
SORBS2, MRPS14, EPHA6, ZNF840P, PCDHGA3, ZDHHC6, MYL6P4, MELK, DUTP3, TSPAN8, TSPAN12, ZNF462, DSG1, NAALADL2, TMEM131, DEFB132, ADAM32, RP11-712B9.5, LRRCC1, RP11-629O19.1, FNBP1L, HMGB1P42, CENPL, SLC35B1, CCNG2

Transcription factor: PURA (purine rich element binding protein A)
